# cellular response to salt stress (GO:0071472)

Organism: Homo sapiens
Source: miEAA, GO Annotations indirect mature

microRNAs (100):
hsa-let-7a-5p, hsa-miR-100-3p, hsa-miR-103a-2-5p, hsa-miR-124-3p, hsa-miR-1271-5p, hsa-miR-1277-5p, hsa-miR-128-3p, hsa-miR-1321, hsa-miR-149-3p, hsa-miR-181a-5p, hsa-miR-181b-5p, hsa-miR-181c-5p, hsa-miR-181d-5p, hsa-miR-182-5p, hsa-miR-183-5p, hsa-miR-193b-5p, hsa-miR-208a-5p, hsa-miR-208b-5p, hsa-miR-216a-3p, hsa-miR-27a-3p, hsa-miR-27b-3p, hsa-miR-3074-5p, hsa-miR-30a-3p, hsa-miR-30a-5p, hsa-miR-30b-5p,
hsa-miR-30c-5p, hsa-miR-30d-3p, hsa-miR-30d-5p, hsa-miR-30e-3p, hsa-miR-30e-5p, hsa-miR-3140-3p, hsa-miR-3148, hsa-miR-3157-5p, hsa-miR-3182, hsa-miR-3185, hsa-miR-320a-3p, hsa-miR-335-3p, hsa-miR-3614-3p, hsa-miR-3667-3p, hsa-miR-3681-3p, hsa-miR-3686, hsa-miR-376a-5p, hsa-miR-382-5p, hsa-miR-3910, hsa-miR-3944-5p, hsa-miR-3977, hsa-miR-423-5p, hsa-miR-4270, hsa-miR-4297, hsa-miR-4441,
hsa-miR-4504, hsa-miR-4685-5p, hsa-miR-4709-3p, hsa-miR-4720-3p, hsa-miR-4728-5p, hsa-miR-4739, hsa-miR-4753-3p, hsa-miR-4756-5p, hsa-miR-4760-5p, hsa-miR-4768-5p, hsa-miR-495-5p, hsa-miR-498-5p, hsa-miR-506-3p, hsa-miR-5190, hsa-miR-544a, hsa-miR-548a-3p, hsa-miR-548an, hsa-miR-548ar-3p, hsa-miR-548at-5p, hsa-miR-548av-3p, hsa-miR-548az-3p, hsa-miR-548e-3p, hsa-miR-548f-3p, hsa-miR-548g-3p, hsa-miR-5581-5p,
hsa-miR-5582-3p, hsa-miR-5692b, hsa-miR-5692c, hsa-miR-581, hsa-miR-6083, hsa-miR-624-3p, hsa-miR-6499-3p, hsa-miR-6507-5p, hsa-miR-656-3p, hsa-miR-6732-5p, hsa-miR-6734-3p, hsa-miR-6754-5p, hsa-miR-6785-5p, hsa-miR-6809-3p, hsa-miR-6832-3p, hsa-miR-6833-3p, hsa-miR-6837-5p, hsa-miR-6868-3p, hsa-miR-6883-5p, hsa-miR-7113-5p, hsa-miR-7852-3p, hsa-miR-8061, hsa-miR-8070, hsa-miR-96-5p, hsa-miR-98-5p
